T cells, Pancreas
Homo sapiens, singleCellBase

Papers: Cross-Species Single-Cell Analysis of Pancreatic Ductal Adenocarcinoma Reveals Antigen-Presenting Cancer-Associated Fibroblasts | Single-Cell RNA Sequencing Reveals Stromal Evolution into LRRC15+ Myofibroblasts as a Determinant of Patient Response to Cancer Immunotherapy
Tissue: Pancreas

Markers, PMID 31197017 (2):
- CD8A (CD8 subunit alpha)
- CD3D (CD3 delta subunit of T-cell receptor complex)

Markers, PMID 31699795 (2):
- CD3D (CD3 delta subunit of T-cell receptor complex)
- TRAC (T cell receptor alpha constant)
